JHH-1
Homo sapiens, Enrichr library DepMap WG CRISPR Screens Broad CellLines 2019

Set type: genes whose CRISPR knockout reduces the fitness of a cancer cell line
Resource: https://depmap.org/

Genes (416):
SOX5, DOT1L, OR7G2, TAF12, KRT18, COX11, OVCA2, PSG8, PARD6B, KGD4, GOLGA6L6, APC, BOLA2, SYNRG, GOLGA8N, RANBP3, MGAT1, UBE2G2, ADNP, MED24, OXSR1, PIGV, RBM15, ATF7IP, AP1B1,
SBNO2, EGFR, GTF2F1, SPG21, WASHC3, HS6ST1, OGDH, ELOF1, GLRX3, NDUFAF7, DNAJB6, KIF22, MINDY2, SAMD4B, NDUFC1, OR1E2, DHX29, ARF1, PIK3CA, DPM1, INTS12, LCMT1, ARHGEF7, SMARCA4, CS,
GTSE1, SAP130, ZNF506, CEBPB, ARID3A, UGP2, OR4N4, TBP, MRPL46, MEN1, DCPS, DNTTIP1, SPTSSA, DPH1, CEP68, H2AC18, TMEM97, PRAMEF5, TAF13, MTRNR2L1, GPAA1, KLF5, ATP5PB, COX18, WASF2,
TAF5L, ABCG1, FIS1, TADA2B, MATR3, COX10, ZC3HC1, ATP13A1, PALB2, MOGS, KNTC1, WDR54, PARN, NDUFB3, EPC2, ARPC2, CCNC, COX19, EIF3J, GTF2H2, CASC3, SMAGP, COA6, OGA, ABHD17A,
INO80B, PROCA1, RER1, KIF20A, TEKT2, NDUFS8, ABCB10, SCO1, RPP25L, RBM27, NIPBL, C12orf56, WRN, PIGU, USE1, PIGT, TAF3, WWTR1, VDAC1, NSRP1, ARHGAP29, ABI1, SP1, SLC39A10, STK11,
TIPRL, CCP110, ZSWIM7, MED25, MRPL23, PIK3R2, PIGO, PIGP, YTHDF2, NUP58, TRMT10C, H2BC18, PLEKHN1, PIGS, GFPT1, KMT2D, MEAF6, RAB11A, SPNS1, KRTAP10-9, FBXW11, LIAS, PDS5A, NME6, IRS2,
QRICH1, HNF1B, BORCS8, ZNF335, TFAP4, PDCD6IP, UBAP2L, SUDS3, CCDC12, UTP6, PAGR1, CCNL2, KEAP1, TRIM49C, ATXN7L3, CTDNEP1, CLCC1, OSBP, CHTOP, MED23, NDUFV2, HSBP1, UXS1, PSAT1, SULT2B1,
PPME1, IPPK, RIF1, CHLSN, KIDINS220, PGM3, CYB5R4, ARNT, PI4KB, CHST8, CEPT1, FOXM1, WIZ, HNRNPCL1, CCDC78, NDUFB5, FAM229A, UQCC2, OR4N2, ARF6, SNRPA, GBE1, DDN, SLX9, FSAF1,
NDUFB7, NAGLU, FBXO11, PARD3, CHUK, COQ5, MRPL22, CIC, PYURF, GOLGA6B, EML2-AS1, PABIR1, DROSHA, KRTAP19-3, GABPB1, COX4I1, PRX, MRM2, DMRTA2, SLC1A5, MAEA, MARK2, ACD, TMT1A, ZNF24,
BRD2, PIGH, TAF4, CA5A, TMEM242, DFFB, PEF1, SOCS3, PPIAL4G, TPM4, SUZ12, RAB26, NSUN4, UQCC1, TFPT, ZNF511, SLC4A5, ELOVL1, KRT6A, TYMS, DPPA5, TJP1, CYFIP1, PAPOLA, DERL2,
MEMO1, UQCC3, NDUFB9, ZNF69, SMARCA5, DPPA2, ZC3H13, PTMA, PMM2, PAXIP1, ATP5PO, CPAP, NDUFS1, NDUFA10, DMKN, CCDC71L, TAF6L, NDUFA5, NDUFB2, PNISR, PIGW, BEND3, ESRRA, RAD1, RAC3,
TIMMDC1, NME5, C19orf25, WDR48, KDF1, UBE2J2, UVRAG, NDUFAF1, ZSCAN5B, GNPNAT1, TRIT1, LIN54, TPK1, MIDEAS, RBM33, NEMF, EMC6, CRAMP1, UBFD1, LTB4R2, KCNA10, RHOA, TADA1, PSPC1, FBXW7,
ATP5F1A, PIP5K1A, MON2, TUBA3D, TOMM70, ISYNA1, BCDIN3D, ACSL3, MECOM, ITGAV, CEACAM6, STT3B, NDUFS7, CBLN1, PDCL, MARCHF5, FRG2C, PPP2R2A, CREBBP, PIGL, AHCYL1, POLG, ILK, NXT1, SNRPB2,
PDE12, UQCR10, OR4M2, DET1, KRTAP15-1, CTBP2, CRB3, FTCD, NUP50, SLC2A1, EGLN2, FAAP20, PIGB, PXN, ZNF593, SETD1B, CCNE1, DARS2, FOXL2, RAB3A, GATC, KIF2C, CEP152, MRPL37, WARS2,
GPHRA, LENG1, ALG5, CDYL, SUPT20H, TMEM208, MYB, XPR1, CDK8, EGLN1, COA5, SP3, DPH2, PGPEP1, ACTG1, PAX8, KCTD10, PAK2, ADAM30, RHPN2, TRAPPC6A, BTAF1, NDUFA9, HAPLN2, KIF18B,
MED31, GPR61, ANKRD11, SERF2, PSMD9, NDUFAF4, SOS1, PLAGL2, RABAC1, ASF1B, NDUFC2, MDM2, EP300, EED, OR2A1, GATAD2A, RBM4, CAMLG, HAO2, PRKCE, UMPS, CNEP1R1, SALL1, TSSK3, HSPA13,
AKT2, CSDE1, ZNF629, TRIP13, WDR83OS, TRIM28, TRAF2, MRPS18C, RFFL, SBK1, PFDN4, SEC23B, OXA1L, SP2, DMRTC2, MTMR3
